Organism: Bos taurus
Source: Gene Ontology annotations
Aspect: biological process
Evidence codes: IBA biological aspect of ancestor; IEA electronic annotation

Genes annotated directly: involved in, IEA (4):
- JAG1 (jagged canonical Notch ligand 1)
- MYO1G (myosin IG)
- CD70 (CD70 molecule)
- NFKBIZ (NFKB inhibitor zeta)

Genes annotated directly: involved in, IBA (4):
C4BPA CD46 CD8A LOC616002

Further genes annotated to more specific terms (7):
- AIRE (autoimmune regulator)
- CTSH (cathepsin H)
- EMP2 (epithelial membrane protein 2)
- PRF1 (perforin 1)
- STX11 (syntaxin 11)
- STXBP2 (syntaxin binding protein 2)
- VAMP8 (vesicle associated membrane protein 8)

GO term: T cell mediated immunity
Any process involved in the carrying out of an immune response by a T cell.
Identifier: GO:0002456
Synonyms: T lymphocyte mediated immunity; T-cell mediated immunity; T-lymphocyte mediated immunity
Parent terms: is a lymphocyte mediated immunity; is a adaptive immune response based on somatic recombination of immune receptors built from immunoglobulin superfamily domains
Child terms with annotated genes: T cell mediated cytotoxicity (6); peripheral T cell tolerance induction (1)
